Organism: Gallus gallus
Source: Gene Ontology annotations
Aspect: molecular function
Evidence codes: IBA biological aspect of ancestor

Genes annotated directly (1):
- MBOAT4: enables, IBA

GO term: serine O-acyltransferase activity
Catalysis of the reaction: a fatty acyl-CoA + L-seryl-[protein] = CoA + O-fatty acyl-L-seryl-[protein].
Identifier: GO:0016412
Parent terms: is a acyltransferase activity, transferring groups other than amino-acyl groups
